mouth
Homo sapiens, Harmonizome dataset GeneRIF Biological Term Annotations

The natural opening through which food passes into the body of an animal and which in vertebrates is typically bounded externally by the lips and internally by the pharynx and encloses the tongue, gums, and teeth. (BRENDA Tissue and Enzyme Source Ontology, BTO_0001090)

Set type: biological term
Association: gene-biological term associations from literature-supported statements describing functions of genes
Measurement: association by literature curation

Genes (41):
BMI1 BPIFA1 BSG CD14 CDKN2A CFTR CNR1 CNR2 CTNNA1 CTNNB1 CYP1B1 DNMT1 DNMT3A DNMT3B F12 GLRA1 HMGA2 IFNA1 IL17F IL2 IL6 JUP KCNA5 KCNK9 MKI67
NGF P2RX3 PGA5 PGC RUNX3 SAFB SELPLG SLC6A2 SLC9A1 TLR2 TNC TNF TP53 TP63 TPO TRPV1
